Ocular coloboma-imperforate anus
Homo sapiens, Enrichr library Rare Diseases GeneRIF ARCHS4 Predictions

Set type: genes associated with a disease
Resource: https://www.ncbi.nlm.nih.gov/gene/about-generif

Genes (200):
RNF149, FZD7, NAMPT, CYBB, HCAR2, OSCAR, N4BP1, JMJD1C, PELI1, ZSWIM6, ZNF423, ATF6, JARID2, LRRK2, CD300LB, SIGLEC5, CCR1, B4GALT5, TLR2, IGF2R, C5AR1, NCF2, ACSL1, CEMIP2, NADK,
SSH2, TLR1, IGF2BP3, STX11, FZD5, CTSS, ARL5B, CLEC4D, FPR2, ARHGEF11, SLC11A1, GLDC, OGFRL1, CFP, AQP9, MCL1, TMEM170B, MXD1, SIGLEC14, LILRA1, PLEKHA8, GK, VANGL2, CPPED1, TRIM71,
CD300E, TEAD2, THEMIS2, IL17RA, SLC16A1, PIK3R5, TREML4, ARHGEF40, ARHGEF10, ARAP3, ALPL, LFNG, QKI, CBL, LIPN, RCOR2, LILRB3, PBX2, LILRA5, ITGAX, MYO1F, FPR1, CD1D, HIP1, LILRB2,
TREML3P, PTPN13, CR1, CXCR1, COL4A5, SNN, SIGLEC9, FRAT2, FFAR2, ACSS3, PLXNC1, NLRC4, FCGR2C, CXCR2, TREM1, ZDHHC18, AOAH, CACHD1, IGF2BP1, TLR6, IGDCC3, CSF2RA, P2RY13, ARK2C, SIRPB2,
AASS, NCF1B, PROK2, LRRC25, FGFR1, ADGRG3, NFAM1, LILRA6, PLBD1, DDX17, ADGRL2, TET1, MEFV, APOBEC3A, MYH10, LITAF, ENAH, IDH1, SOX2, LIN28B, PRTG, EML4, CREB5, NLGN4X, HRH2,
LIN28A, GPC4, SLC7A3, ANOS1, NAMPTP1, PHC1, LRRN1, CLEC4E, CLEC7A, MNDA, GTF2IP4, FCN1, CHD7, RESF1, HCK, DPPA4, NR6A1, RP1-229K20.5, FCGR1BP, LILRA2, SNX18, ZIC2, TTL, CFAP251, VCAN,
SLC46A2, MPEG1, PTAFR, EVI2B, HK3, ARRB2, SORL1, CSF2RB, GCA, SEMA6A, FGR, CDH2, SIRPB1, FGL2, IL1R2, KDM3B, SALL2, NOVA2, ADGRE3, ADGRE2, MSL1, HMGA2, CRIPTO, RP11-329N22.2, DYSF,
BACH1, MEGF9, CECR2, WDFY3, FRAS1, AC018755.18, MAP4K4, VNN2, NHSL2, RASSF2, PODXL, LYN, TRIM24, SLC2A3, ARID3B, TLR8, PILRA, APAF1, GLT1D1, DENND5A, CEACAM3, TNFRSF10C, BCL6, FCGR3B, CHST15
